# cohesin loader activity

Organism: Arabidopsis thaliana
Source: Gene Ontology annotations
Aspect: molecular function
Evidence codes: IBA biological aspect of ancestor; IEA electronic annotation

Facilitating a conformational change to load a cohesin complex around sister chromatids.

Genes annotated directly (2):
- EMB2773 (PHD finger family protein): enables, IEA
- AT5G51340 (Tetratricopeptide repeat (TPR)-like superfamily protein): enables, IBA

Identifier: GO:0061775
Synonyms: cohesin loading activity
Parent terms: is a catalytic activity, acting on DNA
